Organism: Arabidopsis thaliana
Source: AGRIS AtRegNet (part 5 of 5)

DAP-seq targets, PMID 27203113, continued:
ELF4-L3, ELF4-L4, ELF6, ELF8, ELIP2, ELO1, ELO3, emb1027, EMB1030, emb1067, EMB1080, emb1129, emb1138, emb1187, EMB1241, emb1273, EMB1303, emb1379, emb1427, emb1441, EMB1467, emb1974, emb1997, emb2170, EMB2279,
EMB2296, EMB2369, emb2458, EMB25, EMB2656, EMB2719, emb2731, emb2734, emb2735, emb2742, emb2746, EMB2753, EMB2758, EMB2759, EMB2761, EMB2763, EMB2785, EMB2794, EMB2795, EMB2799, EMB2816, EMB3011, EMB3012, EMB3105, EMB3108,
EMB3113, EMB3123, EMB3144, EMB3147, EMB506, EME1A, EME1B, ENDO5, ENODL10, ENODL14, ENODL15, ENODL16, ENODL18, ENODL19, ENODL20, ENODL4, ENODL5, ENODL9, ENP, ENT4, ENT6, ENT7, EOL1, EOL2, EP1,
EP3, EPC1, EPF1, EPF2, EPR1, EPS1, ER, ERA1, ERCC1, ERD10, ERD2, ERD3, ERD4, ERD5, ERD6, ERD7, ERF-1, ERF1, ERF104, ERF12, ERF13, ERF14, ERF15, ERF38, ERF4,
ERF7, ERF73, ERF8, ERF9, ERG28, ERH3, ERL1, ERL2, ERO2, Erv1, ESC, ESD4, ESE1, ESE2, ESE3, ESL1, ESR1, ETFQO, ETL1, ETO1, ETR2, ETT, EVE1, EXGT-A3, EXL2,
EXL4, EXL5, EXL7, EXLB1, EXO70A1, EXO70D1, EXO70F1, EXO70G1, EXO70H4, EXO70H5, EXO70H7, EXP3, EXPA1, EXPA10, EXPA11, EXPA14, EXPA15, EXPA17, EXPA19, EXPA22, EXPA23, EXPA4, EXPA6, EXPA8, EXPA9,
EXPB1, EXPB2, EXPB3, EXPB6, EXT12, EXT3, EXT4, F8H, FAB1, FAB1A, FAB1C, FAB1D, FAC1, FACT, FAD2, FAD3, FAF1, FAF2, FAF3, FAF4, FAH1, FANCM, FAO3, FAP1, FAP2,
FAR4, FAR5, FAR8, FAS1, FAS2, FBA4, FBH1, FBH2, FBH4, FBP, FBP7, FBS1, FBS2, FBS3, FBS4, FBW2, FC1, FD, FD3, FdC2, FDH, FED A, FEI1, FER1, FER3,
Fes1A, Fh5, FH6, FH8, FHL, FHY3, FIB2, FIB4, FIM1, FIM5, FIO1, FIP1, FIP37, FKBP13, FKD1, FKF1, FLA12, FLA13, FLA14, FLA15, FLA16, FLA17, FLA18, FLA5, FLC,
FLK, FLP, FLS3, FLS6, FLU, FMA, FMO, FMO GS-OX1, FMO GS-OX3, FMO GS-OX4, FMO GS-OX5, FNR2, FOA1, FOLB3, FOLK, FP3, FPA, FPF1, FQR1, FRA1, FRA3, FRA8, FRB1, FRD3, FRK1,
FRO1, FRS10, FRS12, FRS3, FRS4, FRU, FRUCT5, FT, FTIP1, FTRA2, FTSH12, ftsh4, FTSZ2-2, FUM2, FUR1, FUS5, FUT12, FUT2, FUT3, FUT9, FWA, FZR2, G-TMT, G18E, G3Pp1,
G4, G6PD1, G6PD2, GA1, GA20OX1, GA20OX3, GA2OX2, GA2OX4, GA2OX6, GA2OX7, GA2OX8, GA3OX1, GA3OX3, GAD2, GAD3, GAE1, GAE4, GAE6, GAF1, GAI, GALS1, GALS2, GALT1, GAMMA-TIP, GAMT2,
GAPA-2, GAS41, GASA1, GASA3, GASA4, GASA6, GATA1, GATA11, GATA12, GATA13, GATA14, GATA15, GATA19, GATA20, GATA23, GATA27, GATA3, GATA4, GATA5, GATA6, GATA7, GATA9, GATL10, GATL2, GATL3,
GATL5, GATL7, GAUT1, GAUT11, GAUT12, GAUT14, GBF2, GBF6, GBSS1, GC1, GC4, GCT, GDCH, GDU1, GDU2, GDU4, GDU5, GDU6, GDU7, GEX1, GF14 PHI, GFAT, GGP1, GGPS1, GGPS3,
GGR, GGT1, GH3.17, GH3.4, GH3.9, GH9A3, GH9B1, GH9B18, GH9B6, GH9B8, GH9C2, GH9C3, GHR1, GHS1, GID1A, GID1B, GID1C, GIF3, GIL1, GILT, GIS, GIS2, GL2, GL3, GLC,
GlcNAc1pUT1, GlcNAc1pUT2, GLDP1, GLIP4, GLIP7, GLK2, GLL22, GLN1;5, GLR1.1, GLR1.3, GLR2.2, GLR2.4, GLR2.6, GLR2.7, GLR2.8, GLR2.9, GLR3.4, GLR3.6, GLT1, GLTP2, GLTP3, GLU1, GLU2, GLUR2, GLX1,
GLX2-1, GLX2-5, GLYI7, GLYI8, GMI1, GMII, GNA1, GNC, GOA, GolS1, GolS4, GolS5, GolS6, GONST1, GONST3, GONST4, GONST5, GORK, GOS12, GPAT1, GPAT3, GPAT5, GPAT6, GPAT9, GPDHp,
GPK1, GPP1, GPT1, GPX2, GPX5, GR-RBP1, GR-RBP3, GR1, GRF1, GRF11, GRF2, GRF3, GRF4, GRF5, GRF6, GRF8, GRF9, GRI, GRIK1, GRP-3, GRP16, GRP17, GRP23, GRP3S, GRP9,
GRV2, GRX4, GRX480, GRXC1, GRXS13, GS2, GSA2, GSH1, GSH2, GSK1, GSL03, GSL04, GSL05, GSL09, GSL1, GSL11, GSL12, GSL8, GSNAP, GSO1, GSR2, GSTF10, GSTF11, GSTL1, GSTL3,
GSTT2, GSTU10, GSTU11, GSTU12, GSTU13, GSTU16, GSTU20, GSTU22, GSTU23, GSTU25, GSTU26, GSTU27, GSTU3, GSTU4, GSTU5, GSTU9, GT-1, GT13, GT18, GT2, GT72B1, GTA2, GTB1, GTC2, GTE4,
GTE6, GTL1, GTR1, GTR2, GulLO2, GulLO3, GulLO4, GulLO6, GUS1, GUS2, GUS3, GUT1, GUT15, GYRA, GYRB2, HA1, HA11, HA2, HA3, HA6, HA8, HAB1, HAC2, HAC5, HAE,
HAF01, HAG2, HAI1, HAI2, HAI3, HAK5, HAM1, HAM3, HAM4, HAP8, Haspin, HAT1, HAT14, HAT2, HAT22, HAT3, HAT3.1, HAT9, HB-1, HB-12, HB-2, HB-3, HB-7, HB-8, HB1,
HB16, HB17, HB18, HB2, HB20, HB21, HB22, HB23, HB24, HB25, HB30, HB31, HB32, HB33, HB34, HB4, HB5, HB51, HB53, HB6, HCA2, HCF106, HCF109, HCF136, HCF164,
HCF208, HCHIB, HCS1, HCS2, HCT, HD2C, HDA15, HDA7, HDA9, HDG1, HDG10, HDG12, HDG2, HDG3, HDG4, HDG8, HDK, HEB1, HEC2, HEI10, HEMA3, HEME2, HEMG2, HERK1, HEXO3,
HGL1, HHP1, HHP3, HINT 2, HIPL2, HIPP20, HIPP21, HIPP25, HIPP27, HIR2, HIS4, HISN6B, HIT3, HK1, HK5, HKL1, HKT1, HL, HLL, HLS1, HMA2, HMA4, HMA5, HMG1, HMG2,
HMGB3, HMGB5, HMGB6, HMGS, HMT-1, HO4, HOL1, HOL3, HON5, Hop1, HOS15, HP6, HPT1, HRB1, HRS1, HS1, HSD2, HSF1, HSF4, HSFA1D, HSFA6B, HSFA7A, HSFB3, HSFB4, HSI2,
HSL1, HSL2, HSP1, HSP17.4, HSP17.6II, HSP18.2, HSP70, Hsp70-2, HSP81-2, HSP91, HSPRO2, HST, HTA6, HTB2, HUA1, HUA2, HUB1, HVA22A, HVA22D, HVA22E, HVA22F, HVA22H, HWI1, HWS, HXK1,
HXK2, HXK3, HY5, HYL1, HYP1, HYR1, IAA1, IAA13, IAA14, IAA15, IAA16, IAA18, IAA2, IAA28, IAA29, IAA32, IAA9, IAGLU, IAMT1, IAR4, IBM1, IBR3, IBR5, IBS1, ICDH,
ICE1, ICK1, ICK3, ICK5, ICK6, ICL, ICR1, ICS2, IDD1, IDD11, IDD12, IDD14, IDD16, IDD2, IDD4, IDD5, IDD7, IDH-IV, IDH-VI, IDH2, IDL1, IDL4, IDL5, IDN2, IGMT2,
IGMT5, IIL1, IKU1, ILA, ILL3, ILL6, ILP1, ILR1, ILR2, ILR3, IMB1, IMK2, IMPA-4, IMPA-5, IMPA-6, IMS2, INH3, INO80, IP5PI, IP5PII, IPK1, IPK2a, IPK2BETA, IPP1, IPS1,
IPT1, IPT2, IPT5, IPT7, IQD1, IQD12, IQD13, IQD14, iqd15, IQD16, IQD19, iqd2, iqd21, IQD22, IQD23, IQD24, IQD25, IQD26, IQD27, IQD28, IQD29, IQD3, IQD30, IQD31, iqd32,
iqd33, Iqd4, IQD5, IQD6, IQD7, IRE1A, IREG1, IRT1, IRT3, IRX1, IRX14, IRX14-L, IRX15, IRX15-L, IRX9, IRX9-L, ISU1, ITN1, ITPK4, J2, J20, J8, JAL23, JAL34, JAX1,
JAZ10, JAZ11, JAZ3, JAZ5, JAZ7, JKD, JMJ14, JMJ18, JMT, JOSL, JR1, JRG21, KAB1, KAC2, KAN, KAN2, KAN3, KAT1, KCO2, KCO3, KCR1, KCS10, KCS12, KCS13, KCS19,
KCS21, KCS5, KCS8, KCS9, KDTA, KEA1, KICP-02, KIN11, Kin3, KINESIN-13A, KIPK, KIS, KLCR2, KLCR3, KMS1, KNAT2, KNAT3, KNAT4, KNAT5, KNAT6, KNAT7, KNU, KOR2, KP1, KPL,
KRP2, KRP6, KT1, KT5, KTF1, KTI1, KU80, KUF1, KUOX1, KUP11, KUP5, KUP6, KUP9, La2, LAC1, LAC10, LAC12, LAC17, LAC8, LACS1, LACS3, LACS8, LACS9, LAG13, LARP1c,
LARP6a, LAS, LATE, LAX1, LAX3, LBA1, LBD1, LBD11, LBD15, LBD18, LBD20, LBD29, LBD38, LBD39, LBD4, LBD9, LBO1, LCB1, LCBK1, LCBK2, LCR, LCR11, LCR12, LCR13, LCR15,
LCR16, LCR17, LCR19, LCR23, LCR24, LCR25, LCR27, LCR29, LCR3, LCR30, LCR31, LCR33, LCR34, LCR36, LCR37, LCR39, LCR40, LCR41, LCR42, LCR43, LCR46, LCR47, LCR48, LCR49, LCR5,
LCR50, LCR54, LCR57, LCR59, LCR60, LCR62, LCR63, LCR66, LCR67, LCR68, LCR69, LCR7, LCR82, LCR84, LCR85, LD, LDA, LDL3, LEC2, LECRKA4.2, LEP, LETM1, LEW1, LEW3, LFR,
LGO, LGT8, LHCA4, LHCB2.1, LHCB4.2, LHT1, LHT7, LHW, LHY, LIF2, LINC1, LINC2, LINC3, LNG1, LNG2, LOG1, LOG2, LOG3, LOG4, LOG5, LOG6, LOH2, LOJ, LOL1, LOL2,
LON1, LON3, LON4, LOV1, LOX1, LOX3, LOX4, LOX5, LP1, LPA2, LPAT2, LPAT5, LPD1, LPLAT1, LPLAT2, LPP2, LPP3, LPP4, LPPbeta, LPPepsilon1, LPPepsilon2, LPR1, LPR2, LpxB, LpxD2,
LRB1, LrgB, LRL1, LRL2, LRP1, LRR XI-23, LRX3, LSH1, LSH10, LSH2, LSH3, LSH5, LSM3A, LSU2, LSU4, LTI78, LTL1, LTO1, LTP, LTP12, LTP2, LTP6, LTPG2, LUG, LUL3,
LUL4, LUP1, LUP2, LURP1, LYK3, LYM2, M17, MAA3, MAB1, MAC3A, MAD1, MAD2, MAF1, MAF3, MAF4, MAF5, MAG1, MAK10, MAKR1, MAKR2, MAKR3, MAKR5, MAKR6, MAM1, MAML-4,
MAN1, MAN5, MAN7, MAP2A, MAP2B, MAP65-1, MAP65-5, MAP65-7, MAP65-9, MAP70-1, MAP70-2, MAP70-5, MAPKKK15, MAPKKK16, MAPKKK17, MAPKKK5, MAPKKK6, MAPKKK7, MAPKKK9, MAPR2, MAPR3, MAPR4, MAX2, MBD11, MBD13,
MBD3, MBD7, MBD9, MBF1A, MBF1C, MBP1, MBR1, MC6, MC8, MC9, MCA1, MCM2, MCM5, MCM6, MCT1, MDAR1, MDAR4, MDAR6, MEE11, MEE13, MEE15, MEE21, MEE23, MEE27, MEE29,
MEE3, MEE44, MEE47, MEE55, MEE59, MEE62, MEE66, MEE9, MEF21, MEF29, MEKK1, MEMB11, MENG, MES1, MES10, MES11, MES12, MES14, MES15, MES16, MES3, MES5, MES7, MFDX2, MFP1,
MGDC, MGH3, MGP, MGT5, MGT7, MHK, MIF1, MIF2, MIOX5, MIPS3, MIR156c, MIR156e, MIR157a, MIR158b, MIR159a, MIR159b, MIR160a, MIR160b, MIR160c, MIR161, MIR164b, MIR164c, MIR165b, MIR166a, MIR166b,
MIR166d, MIR166e, MIR166f, MIR167a, MIR167c, MIR168a, MIR168b, MIR169b, MIR169e, MIR169f, MIR169l, MIR169n, MIR172a, MIR172b, MIR172c, MIR172d, MIR173, MIR2111b, MIR319a, MIR319b, MIR319c, MIR390b, MIR393b, MIR394a, MIR394b,
MIR395d, MIR395e, MIR396b, MIR397a, MIR399a, MIR399b, MIR399c, MIR400, MIR402, MIR405a, MIR405d, MIR407, MIR408, MIR413, MIR414, MIR417, MIR418, MIR472, MIR774a, MIR778, MIR822, MIR823, MIR824, MIR825, MIR830,
MIR831, MIR834, MIR839, MIR842, MIR849, MIR858a, MIR862, MIR863, MIR865, MIR866, MIR867, MIRO1, MIZ1, MKK3, MKK4, MKK7, MKP1, MKS1, ML1, ML2, MLH1, MLH3, MLO1, MLO10, MLO11,
MLO12, MLO13, MLO14, MLO2, MLO4, MLO6, MLO7, MLO8, MLO9, MLP165, MLP168, MLP28, MLP31, MLP328, mMDH1, mMDH2, MMT, MMZ2, MMZ3, MNS1, MNS2, MOB1-like, MOD1, MOR1, MORF9,
MOS1, MOS11, MOT1, MP, MPC, MPK1, MPK10, MPK14, MPK15, MPK18, MPK20, MPK7, MPL1, MRE11, MRL1, MRL7, MRLK, MRN1, MRPL11, MS1, MS5, MSBP1, mSFC1, MSH1, MSH3,
MSH5, MSL10, MSL5, MSL6, MSL9, MSP2, MSR1, MSRB1, MSRB2, MSRB6, MSRB7, MSRB8, MSRB9, MSS1, MSS3, MST1, MT1A, MT2A, MT2B, MTA, MTACP-1, mtACP2, MTHFR1, MTHFR2, mtHsc70-1,
mtLPD2, MTM2, MTO1, MTO2, MUB1, MUB2, MUB4, MUG6, MUG7, MUM2, MUR1, MUR4, MUS81, MVD1, MYA1, MYA2, MYB0, MYB10, MYB100, MYB101, MYB102, MYB104, MYB105, MYB107, MYB108,
MYB109, MYB11, MYB111, MYB112, MYB113, MYB115, MYB116, MYB118, MYB119, MYB13, MYB14, MYB15, MYB16, MYB17, MYB2, MYB20, MYB21, MYB22, MYB23, MYB26, MYB27, MYB28, MYB29, MYB3, MYB30,
MYB305, MYB31, MYB32, MYB33, MYB34, MYB36, MYB37, MYB3R-3, MYB3R-5, MYB3R2, MYB40, MYB41, MYB43, MYB46, MYB47, MYB49, MYB50, MYB51, MYB52, MYB53, MYB54, MYB55, MYB58, MYB59, MYB6,
MYB60, MYB61, MYB62, MYB64, MYB65, MYB66, MYB68, MYB69, MYB7, MYB70, MYB73, MYB77, MYB78, MYB79, MYB80, MYB84, MYB85, MYB86, MYB87, MYB9, MYB90, MYB92, MYB95, MYB96, MYB99,
MYBC1, MYBL2, MYC2, MYC4, MYR1, NAC001, NAC004, NAC005, NAC007, NAC010, NAC014, NAC028, NAC032, NAC036, NAC044, NAC046, NAC047, NAC048, NAC049, NAC050, NAC052, NAC053, NAC057, NAC061, NAC062,
NAC066, NAC069, NAC071, NAC073, NAC074, NAC075, NAC077, NAC080, NAC083, NAC085, NAC088, NAC090, NAC096, NAC097, NAC099, NAC100, NAC101, NAC103, NAC2, NAC3, NAC6, NADK1, NADK3, NADP-ME2, NADP-ME3,
NAGS2, NAI1, NAI2, NAK, NAKR1, NAKR3, NAM, NANA, NAP, NAP1;1, NAP1;3, NAPRT1, NAS4, NAT7, NAT8, NCBP, NCED2, NCED3, NCED5, NCED9, NCLPP7, NDB1, NdhL, NDL1, NDL2,
NDPK2, NDT1, NEK2, NEK3, NEK4, NEK5, Nek7, NET1A, NET1B, NET1C, NET1D, NET2D, NET4A, NF-YA2, NF-YA3, NF-YA5, NF-YA6, NF-YA9, NF-YB10, NF-YB13, NF-YB2, NF-YB3, NF-YB7, NF-YB8, NF-YC11,
NF-YC12, NF-YC3, NF-YC5, NF-YC6, NF-YC7, NF-YC8, NF-YC9, NFU1, NFU3, NGA1, NGA3, NGA4, NHL12, NHL2, NHL25, NHL3, NHO1, NHX1, NHX5, NHX6, NHX8, NIA2, NIG1, NIK1, NIK2,
NIK3, NIMIN-2, NIMIN1, NINJA, NIP2;1, NIP3;1, NIP4;2, NIP5;1, NIT2, NIT3, NKS1, NLA, NLP7, nMAT1, NMT2, NOI, NOL, NOV, NP1, NP3, nPAP, NPC3, NPG1, NPGR2, NPH3,
NPH4, NPQ6, NPQ7, NPR3, NPR4, NPX1, NPY3, NPY4, NPY5, NQR, NRAMP1, NRAMP2, NRAMP3, NRB4, NRP1, NRPA1, NRPA2, NRPB3, NRPB6A, NRPB8A, NRPB8B, NRPB9A, NRPC2, NRPD1A, NRPD1B,
NRPD2A, NRPD2B, NRPD4, NRPE5, NRPE7, NRS/ER, NRT1.1, NRT1.5, NRT1.8, NRT1.9, NRT2.2, NRT2.3, NRT2.4, NRT2.6, NRT2:1, NSH5, NSP1, NST-K1, NST1, NTL, NTL9, NTMC2T6.1, NTRA, NTRB, NTT,
NTT1, NUB, NUC, NUDT11, NUDT12, NUDT17, NUDT18, NUDT20, NUDT4, NUDT8, NUDT9, NUDX15, NUDX25, NUDX27, NUFIP, NUP1, OBF5, OBP1, OBP2, OBP3, OCT1, OCT4, OCT5, OEP80, OFP1,
OFP12, OFP13, OFP16, OFP17, OFP18, OFP2, OFP5, OFP6, OFP7, OFP8, OFP9, OLEO1, OLEO3, OMT1, OPR3, OPS, OPT2, OPT3, OPT5, OPT9, ORC3, ORC5, ORG1, ORP2A, ORP2B,
ORP4A, ORP4C, ORTHL, OTP43, OTP51, OVA1, OVA2, OVA4, OVA6, OVA9, OXP1, OXS2, OXS3, OZF2, OZS1, P5CS1, P5CS2, PA2, PA200, PAA1, PAB1, PAB8, PAC1, PAD3, PAD4,
PAH1, PAKRP1, PAL1, PAL3, PAL4, PAN, PAO1, PAO2, PAO4, PAO5, PAP1, PAP10, PAP14, PAP15, PAP17, PAP18, PAP19, PAP2, PAP20, PAP22, PAP25, PAP26, PAP28, PAP3, PAPP2C,
PAPS3, PARG2, PARP1, PARP2, PARVUS, PAS1, PAS2, PATL1, PATL2, PBB2, PBC2, PBE1, PBL1, PBP1, PBRP, PC-MYB1, PC1, PCFS4, PCK1, PCL1, PCN, PCNA2, PCR1, PCR11, PCR2,
PCS1, PD1, PDAT, PDCB1, PDCB4, PDE135, PDE331, PDE337, PDE340, PDE345, PDF1.5, PDF2.1, PDF2.5, PDIL1-5, PDIL2-3, PDIL5-3, PDIL5-4, PDK, PDLP1, PDLP2, PDLP3, PDLP6, PDLP7, PDLP8, PDV1,
PECT1, PEI1, PEN1, PEN3, PEP, PEPC1, PEPKR2, PERK1, PERK10, PERK12, PERK14, PERK15, PERK3, PERK8, PETC, PEX12, PEX22, PFA-DSP1, PFA-DSP2, PFD3, PFI, PFK1, PFK3, PFK5, PFK6,
PFK7, PFN2, PFT1, PG1, PG2, PGA4, PGAZAT, PGDH, PGIP1, PGK1, PGL1, PGL5, PGM, PGM2, PGP1, PGP10, PGR3, PGSIP1, PGSIP3, PHB, PHB3, PHB7, PHL1, PHO1, PHO1;H1,
PHO2, PHOS32, PHOT1, Phox1, Phox3, PHR1, PHS1, PHT1;1, PHT1;2, PHT1;3, PHT1;4, PHT1;5, PHT3;3, PHT4;2, PHV, PHYA, PHYB, PHYE, PHYLLO, PI, PI-4KBETA2, PI4K GAMMA 7, PID, PID2, PIF3,
PIF7, PIL1, PIL2, PIN1, PIN3, PIN4, PIN6, PIN8, PIP1;4, PIP1B, PIP1C, PIP2;5, PIP2;8, PIP2A, PIP3, PIP5K1, PIP5K2, PIP5K3, PIP5K9, PIR121, PIRL3, PIRL4, PIRL5, PIS1, PIT1,
PK1B, PKP-BETA1, PKR2, PKS1, PKT3, PLA-I{gamma}1, PLA2-ALPHA, PLA2-DELTA, PLAT3, PLC1, PLC5, PLC9, PLDALPHA3, PLDBETA2, PLDDELTA, PLDGAMMA1, PLDP2, PLIM2b, PLL1, PLL4, PLP3a, PLP4, PLP6, PLP9, PLR1,
PLT1, PLT2, PMAT1, PMD2, PME1, PME2, PME3, PME31, PME38, PME5, PME61, PMEAMT, PMEPCRA, PMEPCRF, PMR5, PMT5, PMT6, PNG1, PNP-A, Pnsl5, POL, POLD4, POLGAMMA1, POLGAMMA2, POLH,
Pol{lambda}, POP2, POP4, POR C, PP2-A1, PP2-A10, PP2-A11, PP2-A12, PP2-A13, PP2-A14, PP2-A15, PP2-A2, PP2-A6, PP2-A7, PP2-B1, PP2-B12, PP2-B14, PP2-B5, PP2-B7, PP2A-2, PP2C52, PP2C74, PP2CA, PPa2, PPa5,
PPC1, PPC2, PPC3, PPC4, PPCK1, PPI1, PPI2, PPL1, pPLAIIIbeta, PPOX, PPX2, PR-1-LIKE, PR1, PR5K, PRA1.B2, PRA1.F4, PRA1.G2, PRAF1, PRB1, PRE1, PRE5, PREP1, PREP2, PRF1, PRIN2,
PRK, PRK2A, PRK4, PRK5, PRK6, PRL1, PRMT3, PRMT6, PRMT7, PRN, PROPEP2, PROPEP4, PROT2, PRP2, PRP39-2, PRP4, PRP40A, PRP40B, PRP40C, PRPL11, PRR1, PRR2, PRR3, PRS, PRSL1,
Prx37, PRX52, PRXCB, PRXQ, PRXR1, PS2, PSAD-1, PSAG, PSBP-1, PSBW, PSD1, PSD3, PSK1, PSK4, PSK5, PSK6, PSKR1, PSKR2, PSL4, PSRP4, PSRP6, PSS1, PSY1R, PTAC4, PTF1,
PTI1-4, PTL, PTM, PTR1, PUB12, PUB13, PUB15, PUB17, PUB18, PUB22, PUB23, PUB25, PUB26, PUB29, PUB4, PUB43, PUB8, PUB9, PUCHI, PUM1, PUM10, PUM11, PUM12, PUM13, PUM17,
PUM18, PUM19, PUM20, PUM3, PUM4, PUM5, PUM7, PUM8, PUM9, PUP11, PUP19, PUP2, PUP4, PUP5, PUR ALPHA-1, PUR2, PUR5, PUT2, PUX2, PUX4, PWD, PXMT1, PXY, PYD1, PYK10,
PYL1, PYL10, PYL11, PYL12, PYL13, PYL2, PYL4, PYL6, PYR1, PYRB, QC, QQT2, QRT2, QRT3, QS, QUL1, QUL2, QWRF2, QWRF3, QWRF4, QWRF8, RAB1A, RAB7A, RAB7B, RABA1b,
RABA1d, RABA1f, RABA1g, RABA1i, RABA2c, RABA2D, RABA4C, RABG3A, RABG3B, RABG3d, RABG3E, RABH1e, RAC10, RAC2, RAC6, RAD23D, RAD4, RAD50, RAD51B, RAD9, RALFL12, RALFL13, RALFL20, RALFL22, RALFL24,
RALFL26, RALFL27, RALFL28, RALFL29, RALFL3, RALFL32, RALFL33, RALFL4, RALFL5, RALFL8, RAN1, RAN4, RanBPM, RANGAP2, RAP, RAP2.2, RAP2.4, RAP2.6, RAP2.7, RAT5, RAV1, RAX2, RBCS1B, RbcX1, RBL,
RBL14, RBL2, RBL4, RBL6, RBOH F, RBP1, RBP45B, RBP47A, RBP47C, RBP47C', RCAR1, RCAR3, RCD1, RCE1, RCF3, RCI2A, RCI3, RCK, RD19, RD20, RD21A, RD21B, RD22, RDR2, RDUF2,
RE2, RECQ4B, REM22, REV, REV3, RFC1, RFR1, RGA1, RGD3, RGE1, RGF2, RGF3, RGF4, RGF5, RGF7, RGF8, RGL2, RGLG2, RGP2, RGTA2, RGTB2, RGXT1, RGXT3, RH1, RH39,
RHA1A, RHA1B, RHA2A, RHA2B, RHA3A, RHA3B, RHB1A, RHD1, RHD3, RHD6, RHF2A, RHM1, RHS14, RHS17, RHS19, RHS8, RIC10, RIC2, RIC4, RIC7, RIE1, RIF10, RIN1, RIN4, RING,
RIP1, RIP3, RIP4, RIP5, RIPK, RK1, RK3, RKD1, RKF1, RKP, RL2, RL3, RLK1, RLK4, RLK902, RLP1, RLP14, RLP18, RLP24, RLP29, RLP38, RLP46, RLP52, RLP53, RLP56,
RMA1, RMA2, RMI1, RNL, RNR2A, RNS3, ROC1, ROC5, ROC7, ROD1, ROP9, ROPGAP3, ROPGEF10, ROPGEF13, ROPGEF14, ROPGEF2, ROPGEF3, ROPGEF5, ROPGEF8, ROPGEF9, ROS4, ROT3, ROXY1, ROXY2, RPB5E,
RPH1, RPK1, RPK2, RPL, RPL12-B, RPL18, RPL23AB, RPL34, RPL5B, RPL9, RPN10, RPN1A, RPN8A, RPP4, RPP8, RPS17, RPS18C, RPS2, RPS5B, RPT2, RPT5A, RR12, RR16, RR19, RR2,
RR21, RR22, RR23, RR24, RR3, RR5, RRC1, RRF, RRP41, RRP41L, RRS1, RRTF1, RS41, RSH1, RSH2, RSL1, RSL2, RSL4, RSR4, RSZ22, RTE1, RTFL10, RTFL15, RTFL17, RTFL18,
RTFL19, RTFL2, RTFL21, RTFL3, RTFL5, RTFL7, RTFL8, RTL1, RTL3, RTNLB3, RTV1, RUB3, RUG1, RUL1, RUP1, RUP2, RUS6, RUXF, RVE1, RVE2, RWA3, RXF12, RXF26, SAB, SAC51,
SAD1, SADHU1-2, SADHU2-1, SADHU3-1, SADHU3-2, SADHU5-2, SADHU8-1, SAG101, SAG20, SAG21, SAHH2, SAM-2, SAMTL, SAP, SAP130a, SAP18, SAP7, SAPX, SAR1, SARD1, SARK, SAT32, SAUR36, SAY1, SBE2.2,
SBH1, SBP3, SBT4.12, SBT5.4, SC3, SCAB1, SCAR2, SCC3, SCL1, SCL13, SCL14, SCL3, SCL30, SCL33, SCO2, SCO3, scpl10, SCPL11, scpl14, scpl18, SCPL19, scpl20, scpl22, scpl23, scpl25,
scpl28, scpl30, scpl31, SCPL32, scpl33, SCPL34, scpl35, scpl44, SCPL45, scpl46, scpl47, SCPL49, SCPL51, SCPL7, SCPL9, SCR, SCRL16, SCRL19, SCRL20, SCRL21, SCRL23, SCRL7, SCRL9, SD1-29, SD2-5,
SDE3, SDE5, SDF2, SDG14, SDG16, SDG21, SDG25, SDG29, SDG37, SDG38, SDH4, SDH6, SDH8, SDN2, SDR1, SDR2, SDR5, SDT, SEC, SEC1A, SEC1B, SEC5B, SEC6, SEC61 BETA, SEC8,
SEH, SEOR1, SEP1, SEP2, SEP4, SERAT2;1, SERAT2;2, SERAT3;2, SERK1, SERK2, SERK4, SERK5, SETH3, SETH6, SEU, SEX1, SEX4, SFC, SFH3, SFP1, SFP2, SFR2, SFR6, SGA2, SGB1,
SGP2, SGR4, SGR5, SGR9, SGT1A, SGT1B, SHA, SHB, SHB1, SHH2, SHI, SHM4, SHM7, SHN1, SHOC1, SHOT1, SHP1, SHP2, SHS1, SHV2, SHV3, SHW1, SIAR1, SIB1, SIB2,
SIG2, SIGC, SIGE, SIM, SINAT2, SIP1, SIP1;2, SIP2;1, SIP3, SIP4, SIS, SK 11, SK1, SK14, SK15, SK16, SK19, SK20, SK21, SK3, SK32, SK4, SK41, SK8, SK9,
SKD1, SKIP2, SKIP5, SKIP6, SKOR, SKS1, sks12, sks17, sks18, SKS2, sks4, sks5, SKS6, sks7, SKU5, SLAH1, SLAH2, SLAH4, SLK1, SLK2, SLP3, SMAP1, SMAP2, SMC2, SMC6A,
SMO1-1, SMO2-2, SMP1, SMT2, SMU1, SMZ, SNAP29, SNAP33, SNC4, SNF4, SNF7.2, SNL3, SNM1, SNOR77, SnRK1.3, SNRK2.10, SNRK2.3, SOB3, SOG1, SOL1, SON1, SOS2, SOS3, SOS4, SOT7,
SP1L2, SP1L4, SP1L5, SPA1, SPA4, SPC98, SPDS1, SPDS2, SPDS3, SPH1, SPI, SPIK, SPK1, SPL, SPL10, SPL12, SPL15, SPL2, SPL4, SPL5, SPL7, SPL9, SPP1, SPP2, SPPL2,
SPS1, SPS1F, SPS2F, SPS3F, SPT, SPX1, SPX2, SQE2, SQE3, SQE6, SQP2, SQS1, SR, SR1, SRC2, SRF1, SRF2, SRF4, SRF5, SRF6, SRF7, SRF8, SRG1, SRO2, SRO3,
SRP2, SRP3, SRS3, SRS5, SRS6, SRT1, SS1, SS3, SS4, SSI2, SSL1, SSL3, SSR16, ST2B, ST4A, ST4B, ST4C, STI, STK, STM, STN1, STN7, STOP1, STP1, STP2,
STP4, STP6, STRS1, STRS2, STT3A, STY46, STZ, SUA, SUB, SUB1, SUC1, SUC2, SUC5, SUE4, SUF4, SULTR1;1, SULTR1;2, SULTR1;3, SULTR2;1, SULTR3;1, SULTR3;4, SULTR4;1, SUMO3, SUMO5, SUP,
SUR1, SURF1, SUS1, SUS4, SUS6, SUT2, SUT4, SUVH1, SUVH3, SUVH7, SUVH9, SUVR4, SUVR5, SVB, SVL1, SVL5, SVR7, SWC2, SWEET1, SWEET11, SWEET12, SWEET13, SWEET14, SWEET2, SWEET3,
SWEET4, SWEET6, SWEET7, SWEET8, SWEET9, SWEETIE, SWI3A, SWN, SYD, SYN2, SYN3, SYN4, SYP112, SYP122, SYP124, SYP131, SYP23, SYP31, SYP42, SYP52, SYP72, SYP73, SYTB, SYTD, SZF1,
TAA1, TADA, TAF2, TAF4, TAF4B, TAF6B, TAFII15, TAP38, TAS1B, TAS1C, TAS3b, TASIR-ARF, TAT3, TBL1, TBL11, TBL13, TBL14, TBL19, TBL21, TBL22, TBL26, TBL28, TBL32, TBL33, TBL34,
TBL35, TBL36, TBL39, TBL41, TBL42, TBL43, TBL45, TBL5, TBL8, TBP1, TCH2, TCH4, TCL2, TCP1, TCP14, TCP15, TCP16, TCP20, TCP24, TCP3, TCP4, TCP5, TCP8, TCP9, TCX2,
TDR1, TED3, TED4, TEJ, TEL1, TEL2, TEM1, TES, TET14, TET5, TET6, TET7, TET8, TFIIB, TFL1, TFL2, TGA1, TGA10, TGA3, TGA6, TGA7, TGA9, TGG1, TGG2, TGH,
TH1, TH7, TH8, THAS1, THE1, THO1, THO5, THO7, THX, THY-1, TIC, Tic20-IV, Tic20-V, TIC21, Tic32-IVa, TIC55-II, TIF3B1, TIFY8, TIM, TIM10, TIM17-2, TIM44-2, TIM50, TIM8, TIM9,
TIN1, TINY2, TIP1;3, TIP2, TIR1, TK1b, TKI1, TKPR2, TLL1, TLP-3, TLP1, TLP10, TLP11, TLP3, TLP7, TLP9, TMK1, TMKL1, TMN6, TMT1, TMT2, tny, TOC120, TOC132, TOC34,
TOC64-V, TOC75-IV, Toc90, TOE2, TOE3, TOM20-3, TOM3, TOP1ALPHA, TOPP4, TOPP5, TOPP6, TOR, TPD1, TPK1, TPL, TPLATE, TPPD, TPPE, TPPF, TPPG, TPPH, TPPI, TPPJ, TPR1, TPR12,
TPR16, TPR2, TPR5, TPR7, TPR9, TPS02, TPS04, TPS1, TPS10, TPS11, TPS12, TPS2, TPS4, TPS5, TPS7, TPS8, TPS9, TPST, TPX1, TPX2, TRA2, TRE1, TRFL10, TRFL5, TRFL6,
TRFL7, TRH1, TRIP-1, TRM11, TRM12, TRM13, TRM14, TRM15, TRM18, TRM19, TRM20, TRM21, TRM22, TRM23, TRM24, TRM25, TRM26, TRM27, TRM28, TRM31, TRM4, TRM5, TRM7, TRM8, TRN1,
TRN2, TRO, TRP1, TRY, TRZ4, TSA1, TSD2, TSF, TSO1, TT1, TT10, TT12, TT16, TT4, TT5, TT7, TT8, TTG2, TTL, TTL1, TTL2, TTL4, TTN8, TUA1, TUB2,
TUB5, TUB9, TUBG1, Tudor2, U1A, U2.4, U2A', U3B, U3D, U49.1, U60.1F, U6acat, UAP56a, UBC10, UBC11, UBC14, UBC17, UBC19, UBC20, UBC22, UBC23, UBC26, UBC27, UBC29, UBC30,
UBC35, UBC36, UBC5, UBC6, UBC8, UBC9, UBL5, UBP1, UBP11, UBP13, UBP14, UBP15, UBP16, UBP18, UBP19, UBP1A, UBP1B, UBP20, UBP21, UBP22, UBP23, UBP26, UBP27, UBP5, UBP8,
UBQ1, UBQ10, UBQ12, UBQ14, UBQ3, UBQ9, UCC2, UCH3, UCN, UCNL, UCP2, UCP5, UDG4, UFO, UGD1, UGD2, UGD3, UGE1, UGE2, UGE3, UGE5, UGLYAH, UGP1, UGP2, UGT71C3,
UGT72E2, UGT73B2, UGT73B3, UGT73C6, UGT73D1, UGT74D1, UGT74F1, UGT75B1, UGT76B1, UGT78D3, UGT84B1, UGT85A1, UGT85A2, UGT85A7, UGT87A2, UGT89B1, UKL3, UMAMIT11, UMAMIT12, UMAMIT14, UMAMIT16-psi, UMAMIT17, UMAMIT20, UMAMIT21, UMAMIT22,
UMAMIT23, UMAMIT24, UMAMIT25, UMAMIT27, UMAMIT28, UMAMIT29, UMAMIT30, UMAMIT31, UMAMIT32, UMAMIT34, UMAMIT35, UMAMIT41, UMAMIT42, UMAMIT45, UMAMIT8, UNE10, UNE12, UNE15, UNE2, UNE4, UNE7, UNE9, UPL1, UPL4, UPS1,
URH1, URO, UTR1, UTR2, UTR6, UVH6, UVR3, UVR8, UXS6, VAD1, VAG2, VAL3, VAM3, VAMP711, VAMP713, VAMP721, VAMP723, VAMP725, VAMP727, VAP27-1, VATG3, VCL1, VDAC4, VEL1, VEL2,
VEL3, VGDH1, VGDH2, VHA-A1, VHA-A2, VHA-A3, VIIIA, VIP1, VIP4, VIP5, VIT1, VLN1, VLN2, VLN4, VLN5, VND1, VOZ1, VPS11, VPS15, VPS22, VPS24.2, VPS26A, VPS28-1, VPS34, VPS35C,
VPS41, VPS54, VPS60.1, VSR6, VSR7, VTE5, WAG1, WAK1, WAK3, WAT1, WAVE2, WAVE5, WAVH1, WCRKC1, WDR55, WES1, WHY3, WIH1, WIP1, WIP3, WIP4, WIP5, WLIM2a, WNK1, WNK2,
WNK4, WNK5, WNK9, WOL, WOX1, WOX11, WOX12, WOX13, WOX14, WOX2, WOX4, WOX5, WOX7, WOX8, WPP1, WPP2, WPP3, WR3, WRI1, WRI4, WRKY14, WRKY15, WRKY17, WRKY18, WRKY2,
WRKY20, WRKY21, WRKY23, WRKY25, WRKY27, WRKY28, WRKY29, WRKY30, WRKY32, WRKY35, WRKY36, WRKY39, WRKY4, WRKY41, WRKY42, WRKY47, WRKY48, WRKY51, WRKY53, WRKY54, WRKY55, WRKY59, WRKY61, WRKY62, WRKY64,
WRKY65, WRKY66, WRKY69, WRKY7, WRKY70, WRKY71, WRKY74, WRKY75, WRKY8, WRKY9, WRR4, WUS, WVD2, XBAT31, XBAT32, XBAT34, XBCP3, XCP1, XCP2, XCT, XERICO, XGD1, XIC, XIF, XIG,
XIH, XIP1, XLG1, XLG2, XLG3, XND1, XPB1, XPO1A, XPO1B, XRCC2, XRI1, XRN3, XRN4, XTH10, XTH11, XTH14, XTH15, XTH16, XTH17, XTH26, XTH28, XTH29, XTH30, XTH31, XTH32,
XTH33, XTH4, XTH7, XTH8, XTH9, XYL1, XYL4, XYP2, YAB2, YAB3, YAK1, YDA, YLS5, YSL1, YSL2, YSL3, YSL4, YSL5, YSL8, YUC10, YUC2, YUC3, YUC4, YUC5, YUC6,
YUC8, YUC9, Z-ISO, ZAC, ZAT, ZAT11, ZAT6, ZCF125, ZCF37, ZF14, ZF2, ZFN1, ZFN3, ZFP1, ZFP3, ZFP4, ZFP7, ZFP8, ZFWD1, ZIF1, ZIFL1, ZIFL2, ZIGA4, ZIP1, ZIP3,
ZIP5, ZIP6, ZIP7, ZIP8, ZPR1, ZPR2, ZPR3, ZPR4, ZTL, ZW18, ZW2, ZW9

Transcription factor: DOF2.4 (AT2G37590)
